# nuclear envelope assembly variant early emb WBPhenotype:0001139

Organism: Caenorhabditis elegans
Source: WormEnrichr library RNAi Phenotypes WormBase 2018
Set type: genes associated with a phenotype

Genes (39):
rpa-1 pcn-1 atad-3 mix-1 K08E5.1 lpin-1 baf-1 tag-342 syx-4 dut-1 rfc-1 paa-1 pold-1 sds-22 npp-9 cin-4 npp-8 F33D11.10 rnr-2 mcm-7 ran-1 ima-2 mcm-5 top-2 imb-1
rnr-1 lmn-1 cdc-5L ran-3 mcm-6 mel-28 let-92 cyb-3 eif-4A3 ran-2 mfap-1 vrk-1 lig-1 npp-19
